Relations of Homo sapiens MIR378A in curated interaction databases, through Pathway Commons

MIR378A interacts with AGO2 (BioGRID) [PMID 33751805].